Transcription factor: ZNF506 (zinc finger protein 506)
Species: Homo sapiens
Database: ChEA3 tissue library, innate immunity
Content: genes co-expressed with the factor in samples of this tissue

Co-expressed genes (300):
C15orf40, ZNF383, KLRD1, DMAC2L, MYLK3, C4orf36, CA5A, FAM228B, ZNF774, GTF2IRD2, TRIM73, CDKL5, SLC27A5, TRIM72, WHAMMP3, ZNF829, RASEF, FAM221A, CYB5R5, SACK1F, ZNF891, MCF2L2, SLC1A6, PKD1L2, CFAP69,
CYP3A5, HELB, SPINK9, ZNF26, KIF6, NPFFR1, SPATA6L, GCNT3, TRAPPC2, L2HGDH, NEK5, ZNF493, NOPCHAP1, TSSC2, RP11-307A17.2, TCF23, EFCAB12, ACSL6, ZNF426, SH2D3A, MGAT4C, C2orf81, ZNF788P, NANOG, WTIP,
CCDC122, AKR1B15, EFCAB5, CNKSR3, CFAP92, ZNF850, ZBTB8B, GSTO2, INO80C, ZC3H11D, SHISA9, NUGGC, INMT, SLC35E3, AP4S1, PEX26, RPS6KA5, PGM5P2, HYKK, HINFP, ZNF442, KIR3DX1, FBXO48, SLFN12L, NOS1,
RP5-1000K24.2, C2CD3, ZNF665, TMEM212, RP11-111M22.2, TPH2, ABCC9, HTN1, ADAMTSL3, PGBD4, PLPP2, KIAA2012, RHD, SLC15A1, GPLD1, WFDC1, FAM241A, HNRNPA1P54, TCAF2, ALG14, TSPAN10, CATSPERG, PARP15, ZC3H8, CFAP221,
HSD17B2, MPLKIP, ADAM32, ZNF556, RP11-583F2.1, USHBP1, ACSBG1, CA5B, WDPCP, SAG, GNRHR2, TMPRSS4, HERC2P8, GABPB2, ASB3, ZNF562, ARHGAP28, ZNF674, PDE4C, CHST12, SLC25A16, LYPD5, EFCAB11, TAF8, MTRFR,
RPAP2, AC009060.1, FBXO15, FRK, C6orf132, SCRG1, ZNF19, AL023875.1, OPRD1, PPIAL4G, GPALPP1, ZNF7, HERC2P5, SLC9A4, NEDD4, WDR31, AC004813.1, LCLAT1, KIAA1328, EMP2, ELAPOR1, SPIRE2, ALG11, TYRO3, FGF13,
ZNF765, AC073333.1, SLC28A2, KCNE4, CFAP54, MIPOL1, PCDHB1, NKAP, COL28A1, TOGARAM2, CYP4F8, XRCC2, CCDC125, OR7D2, ADGRF1, ANKRD36BP2, ZBTB8A, METTL8, ZNF585B, AP1S3, NPIPB4, RP11-15G8.1, MPV17L, ANKRD30B, POTEI,
LRRC74B, SCLY, FUT2, KCNB1, PDE11A, POU2AF1, AC008686.1, CRX, ZNF490, RASSF6, CHST6, AC073065.3, AC109486.1, CCDC169, SLC25A45, PPM1K, SULT1B1, ANKS4B, LRRC2, SLC36A2, DAND5, KCNJ6, SCAND2P, CTD-2521M24.4, ADH4,
MYCBPAP, MORN3, XKR9, RNFT2, CCT6B, ERVW-1, GSDMB, KPNA5, CFAP97D1, GDPGP1, PLXDC1, CTD-2554C21.2, MOGAT3, ZNF835, TMEM184A, TBC1D8B, ZNF8, ODF2L, MRPS17P1, CFAP74, GRAMD4P3, ZNF716, FSIP2, MANSC1, MMS22L,
PDZD7, ORC6, OPHN1, GGT6, ZNF121, ASPA, PRSS27, MYO15A, ZNF396, FBXL18, CYP46A1, MYO3B, REXO1L1P, ADGRD2, GYG2P1, CRYBB2P1, RAD54L2, DEPDC4, ZNF321P, ZNF70, EFHC1, ZNF527, POTEC, CYP1A2, XPNPEP3,
U2AF1L4, MARVELD2, KCNV1, RP11-749H20.3, ABO, ETFBKMT, ABHD1, ZNF793, GADL1, AP002962.1, RAD51D, IRAK1BP1, GUSBP3, ZNF431, AC017081.1, AC017081.3, ZNF791, ORC4, BTBD9, SPTLC3, YAF2, LMOD3, C4BPB, RP11-586D19.1, ATP10B,
ZNF486, LRCH3, MAB21L3, RBM22P2, DLEU1, METTL21A, RP11-10O17.1, TRIML2, C8orf34, FUT1, MROH7, PTPN3, TMEM116, MTO1, KLB, TMEM45A, AL136097.1, ZBTB25, IQANK1, SENP5, POLN, NXNL2, ASTN2, TYW5, MS4A2
